Relations of Homo sapiens ABCC4 in MSigDB transcription factor motif sets, through Pathway Commons

ABCC4 has its expression controlled by MYC [PMID 25461681]; NR1H4 [PMID 22291955].